Organism: Xenopus laevis
Source: Gene Ontology annotations
Aspect: biological process
Evidence codes: IEA electronic annotation

Genes annotated directly: acts upstream of or within, IEA (50):
dctn2.L dctn2.S dnajb13.S dnal4.L dnal4.S dynll1.L dynll1.S dynll2.L pafah1b1.L pafah1b1.S poc1a.L poc1b.L rsph1.L tuba1a.L tuba1a.S tuba1al.L tuba1b.L tuba1b.S tuba1c.S tuba1cl.2.L tuba1cl.2.S tuba1cl.3.L tuba1l.S tuba4a.L tuba4a.S
tuba5.L tuba5.S tuba8.L tuba8.S tubal3.2.L tubal3.L tubal3.S tubb.L tubb.S tubb2b.L tubb2b.S tubb3.L tubb3.S tubb4a.L tubb4a.S tubb4b.L tubb4b.S tubb6.L tubb6.S tubd1.L tube1.L tubg1.L tubg1.S tubz1.L XB22063824.L

Further genes annotated to more specific terms (263):
app.L, aspm.L, aurka.L, aurka.S, aurkb.L, aurkb.S, bccip.L, birc5l.L, birc5l.S, borcs5.L, camsap1.S, camsap3.L, ccdc39.L, ccdc78.S, ccp110.L, ccp110.S, cdc20b.L, cdca8.L, cdca9.S, cdk5rap2.L, cenpe.L, cep126.L, cep131.L, cep152.L, cep192.L,
cep20.L, cep350.L, cep350.S, cep43.L, cep44.L, cep63.L, cep70.L, cep78.L, cfap107.L, cfap43.L, cfap44.L, cfap46.L, cfap53.L, cfap68.L, ckap5.L, ckap5.S, clasp1.L, clasp1.S, clxn.S, cntrob.L, daw1.S, dclk1.S, dctn1.L, dcx.L, dcx.S,
dnaaf10.L, dnaaf11.L, dnaaf19.L, dnaaf2.L, dnaaf3.L, dnaaf4.L, dnaaf6.L, dnaaf8.L, dnah1.L, dnah11.L, dnah12.L, dnah14.L, dnah3.S, dnah5.L, dnah6.S, dnah9.S, dnai1.L, dnali1.S, drc1.L, drc2.S, drg1.L, dst.L, dvl1.L, dvl1.S, dvl2.L,
dvl3.L, dvl3.S, dync1h1.L, dync1i2.L, dync1i2.S, dync1li1.L, dync1li1.S, dync1li2.L, dync1li2.S, dync2i1.L, dync2i1.S, dync2li1.S, dynlrb1.L, dynlrb1.S, dynlrb2.S, e2f4.S, fgf13.L, gapdh.S, haus2.L, haus3l.L, haus4.L, haus5.L, haus6.L, haus6.S, haus7.S,
haus8.L, hook1.L, hook1.S, hook2.L, hook3.L, hook3.S, ift25.L, ift43.L, ift46.S, ift70a.S, ift74.L, ift74.S, ift81.L, ift81.S, incenp.L, incenp.S, ints13.S, intu.S, katna1.S, katnal1.L, katnal1.S, katnal2.L, katnb1.L, katnb1.S, KIAA0753.S,
kif11.L, kif11.S, kif13a.S, kif13b.L, kif13b.S, kif14.L, kif14l.L, kif16b.L, kif17.L, kif18a.L, kif18b.L, kif18b.S, kif19.S, kif1a.L, kif1a.S, kif1b.L, kif1c.S, kif20a.L, kif20a.S, kif20b.S, kif22.L, kif22.S, kif23.L, kif23.S, kif24.L,
kif26a.L, kif26a.S, kif26b.S, kif2a.L, kif2a.S, kif2c.L, kif2c.S, kif3a.L, kif3a.S, kif3b.L, kif3b.S, kif3c.L, kif3c.S, kif4a.S, kif5a.L, kif5a.S, kif5b.L, kif5b.S, kif5c.L, kif5c.S, kif7.L, kif9.S, kifc1.L, kifc3.L, kifc3.S,
kiz.S, knstrn.L, ktn1.L, lzts2.L, lzts2.S, map1a.S, map1b.L, map1b.S, map6.L, map6.S, map7.S, map7d1.L, map7d1.S, map7d2.L, map7d2.S, map9.L, mcidas.S, mgarp.L, ndc80.L, ndc80.S, nde1.L, nde1.S, ntmt1.L, ntmt1.S, nusap1.L,
nusap1.S, odad3.L, odad4.L, pclaf.S, pcm1.L, pierce1.S, plk1.S, plk4.L, poc5.L, prc1.2.L, prc1.2.S, prc1.L, prc1.S, rabl2b.L, rabl2b.S, rbm14.L, rbm14.S, rbm4.L, rsph6a.L, rsph9.L, sass6.L, sclt1.S, spast.L, spast.S, spc25.L,
spdl1.L, spdl1.S, spef1.S, spice1.L, ssx2ip.L, ssx2ip.S, stard9.L, stmn1.L, tacc1.L, tacc1.S, tacc2.S, tacc3.L, tacc3.S, tekt1.L, tekt1.S, tekt2.L, tekt2.S, tekt3.L, tekt3.S, tekt4.S, tppp3.L, tppp3.S, tpx2.L, ttc29.L, tubgcp2.L,
tubgcp3.L, tubgcp3.S, tubgcp4.L, tubgcp4.S, tubgcp6.L, uvrag.L, uvrag.S, wdr19.L, wdr35.S, XB5953084.L, yif1b.L, zmynd10.L, znf207.S

GO term: microtubule-based process
Any cellular process that depends upon or alters the microtubule cytoskeleton, that part of the cytoskeleton comprising microtubules and their associated proteins.
Identifier: GO:0007017
Parent terms: is a cellular process
Child terms with annotated genes: microtubule cytoskeleton organization (165); microtubule-based movement (124); microtubule organizing center organization (47); spindle elongation (2); spindle midzone assembly (4)
